Gene list: tln2
Organism: Homo sapiens
Source: Harmonizome dataset GeneRIF Biological Term Annotations
Set type: biological term
Association: gene-biological term associations from literature-supported statements describing functions of genes
Measurement: association by literature curation
talin 2. This gene encodes a protein related to talin 1, a cytoskeletal protein that plays a significant role in the assembly of actin filaments and in spreading and migration of various cell types, including fibroblasts and osteoclasts. This protein has a different pattern of expression compared to talin 1 but, like talin 1, is thought to associate with unique transmembrane receptors to form novel linkages between extracellular matrices and the actin cytoskeleton. [provided by RefSeq, Jul 2008] (NCBI Entrez Gene Database, 83660)

Genes (3):
TLN2, PTGS1, SCGB3A1
